Organism: Homo sapiens
Source: ChEA3 tissue library, urinary
Content: genes co-expressed with the factor in samples of this tissue

Co-expressed genes (299):
ZNF432, ZNF350, AC091069.1, RP11-410C4.2, RP11-255H23.5, ZNF175, RP11-550A18.1, RP11-108M11.3, RP11-269G24.8, RP11-512G4.1, ZNF33BP1, ZNF528, RP11-269G24.7, AC098592.7, ZNF91, MTATP6P19, RPS27P1, RP11-927P21.5, RP11-618K16.4, RPL9P30, FRG1KP, CYP4A44P, HECTD2, ZNF615, AC005154.8,
AL022344.2, MUC2, MTND5P26, ZNF626, RP11-420A21.1, RP11-351O1.3, MTCYBP3, FRY, RP11-493E3.1, RP11-255H23.2, DDX3P1, CYP4Z2P, CTD-2542C24.3, RP3-431C21.1, AC009310.1, RP11-829H16.5, MTND5P32, RP11-143H17.1, CRIPTOP5, RP11-162G10.1, RP11-1070B7.1, DDX18P6, RP1-27C22.1, BCAS1, DPRXP4,
DDX3P2, DGKH, DUTP4, MTCYBP23, BNIP3P24, AC091492.2, ATP6V0E1P1, MTND2P2, ZNF836, HMGN1P16, KB-1562D12.3, TFF1, UBE2V1P1, BRWD1P3, FAM204CP, RP11-44F21.4, RP11-995C19.2, RP11-925D8.3, SLITRK6, ZDHHC20, RP11-115C21.4, OMG, SLCO6A1, RP11-539G18.1, RP11-16O13.1,
INPP4B, PPP1R11P2, BNIP3P25, BNIP3P8, RP11-474D14.2, GCNT4, RP11-108A14.2, RP11-274B21.1, ZNF577, ABRA, RP11-5N19.3, UBE2FP2, RP5-1049G16.4, COX5BP3, AC013410.1, MTND4P10, KRR1P1, AC002429.4, RP11-162O14.1, RP11-162O14.2, ZMYM2, RP11-798G7.4, RP1-95L4.2, VN1R78P, CYP4Z1,
FSIP2, MTCYBP32, ISCA1P2, RP11-332O19.2, NF1, SORL1, REL, COX6CP14, RPS12P26, CACNA1D, PPFIBP2, LCOR, HNRNPRP1, AC004980.10, SPDYE16, RP13-104F24.1, ZNF846, SLC68A2P, OR7A19P, NPEPPS, RP13-619I2.2, SLC20A1, ARSDP1, CTC-493P15.2, RP11-393I2.2,
ZNF708, ZNF33B, ARHGAP32, ZNF616, UNGP3, OR52E4, ZNF613, ZNF292, MTCO3P19, CYP19A1, AP000769.1, OR52Q1P, ZNF33A, CTD-2537L20.1, ARFGEF3, OFD1P4Y, FSBP, ZNF321P, RP11-30L15.4, PCNAP1, KARS1P1, TMEM154, ADGRG6, ZNF107, ZNF254,
RP13-36G14.3, SPINK6, NPAS2, AP000350.6, DDX18P1, NDUFS5P1, ZNF75BP, PHB1P6, RP1-37M3.8, RP3-425C14.7, AC007000.10, CTD-2331H12.8, BAZ2B, EEF1DP3, TRBV4-3, SOD2P1, CCSER1, BNIP3P16, ZNF662, AC074141.3, DDI2, OR52L1, MTND3P12, TMC7, DENND2D,
ACTR3C, ARL4AP1, DDX18P5, MTND3P4, RP11-32A1.2, OR52E7P, MFSD1P1, SOS1, OR52X1P, VPS13C, USP34, ZNF808, CENPUP2, CAPN9, ZNF737, TPM3P9, RP11-511H9.3, AGO4, ZNF257, BTBD16, RP11-22B10.3, CMYA5, BNIP3P40, RP1-154J13.2, ZNF440,
SPG11, RP11-75A9.3, CTD-2331H12.5, OR56A1, BNIP3P39, ZNF680, RP11-330L19.2, SPDYE10, RPL5P16, KLF5, NFAT5, AC008746.5, OR52L2P, ARL14, ACOXL, SMG1, PSD3, MTND5P40, KB-1562D12.2, RP11-344N10.4, ARID2, OR5H2, IKZF2, SNX14, TMEM181,
OR2AG1, TET2, OR1J2, POF1B, OR5H8, KRTAP5-7, TBX3, ZNF561, ADAM32, RPS3AP23, OR52E5, CAST, TC2N, LYPLA1P2, FAT1, RP11-163E9.1, ZNF614, PGAP1, PDE10A, SERBP1P4, NIPAL2, BNIP3P10, NAALADL2, AC004062.2, GTF2IP5,
MTCO3P11, RP11-338O1.3, ZNF439, DMP1, BTF3L4P1, CTD-3066C23.1, OR5H4P, RP11-507K12.1, RP11-56B16.1, RP11-556O9.3, IRAG2, ZNF493, DSPP, RP11-665C16.1, RP11-477E3.2, CHD9, CAB39L, RP11-497H16.5, BPTF, KRTAP5-9, ZNF160, APOL4, AC097499.2, OR5H6, MCTP2,
VWA8, ARID1B, NPIPB9, POU5F2, MTCO3P2, RP11-11M20.2, FHAD1, SPDYE8, RP11-454F8.2, TIGD1, ZNF486, AC005477.1, ACER2, RGS17P1, SPDYE3, BLTP1, RP13-225O21.5, SH2D4A, RP11-184J23.2, MTND4P32, RASSF6, PARP4, ZNF823, TRIM13

Transcription factor: ZNF841 (zinc finger protein 841)
